ZBTB4 (zinc finger and BTB domain containing 4)
Homo sapiens, ChEA3 tissue library, muscle

Content: genes co-expressed with the factor in samples of this tissue

Co-expressed genes (300):
CIC, PHF1, ZBTB7A, NPR2, TNFSF12, ZNF862, ALAD, SYVN1, RPS6KA2, ZCCHC24, CRTC1, GAA, FLYWCH1, TPRG1L, VPS39, SSH3, SLC8B1, PIP5K1C, TPP1, SETD1B, ULK1, TIMP2, PIK3IP1, FAXDC2, EPHX1,
VEGFB, EPAS1, SORBS3, SLC45A1, CTDSP1, TOLLIP, MAP3K3, C11orf68, TICAM1, JADE2, SAP30L, PLBD2, SQSTM1, NFIX, CTSD, MAFK, MAPK3, ZFAND3, RFNG, TMEM8B, DLGAP4, TBC1D20, SNX33, ZFYVE1, ZDHHC7,
CCDC92, ABTB1, ABCC1, ZDHHC1, NXPH3, CYB5R3, FHIP2B, TNS2, ZER1, BCL9L, PTPN23, ZDHHC8, GNA11, PLEKHM1, TNFRSF14, NUCB1, PKN1, PSAP, PIGZ, RANBP3, RELA, NR1H2, ZCCHC14, RBCK1, RGS11,
PODN, GRK5, CALCOCO1, AC145212.2, FAM234A, LRP10, B3GALT4, PI4KB, AKT1S1, PCDHGA4, MINK1, HEBP1, MMP2, TRIM8, ATN1, TMBIM1, PRR12, BCL2L2, ABHD8, SMPD1, RAB11FIP5, TPCN1, NPRL3, TCF21, SLC35E2B,
FCGRT, MRGPRF, CIZ1, C6orf89, LYNX1, C1R, ANGPTL2, IL15RA, GNPTG, RXRB, MFAP4, RP11-603B24.2, CALHM2, LTBP4, CRTC3, ANXA11, ZC3H3, BTBD2, PSKH1, TMEM175, USP20, LTBP3, TEX261, VPS9D1, ARAP1,
C1S, TBC1D17, PLPPR2, DEPP1, ZFP41, RAB11B, ZFYVE21, CTSF, ACOX2, AC138969.4, ZNF319, CLCN7, CTSA, SERPING1, CAMK2N1, GLI4, PLEKHO2, NFASC, FOXF2, RAB7A, PRELP, WBP2, PLEKHM2, STXBP1, ADAMTSL5,
ANKRD53, PDLIM2, VAMP4, MXD4, RIN3, RECK, PPP1R12C, CYBRD1, CPXM2, PKD1, CAMTA2, RAB3IL1, CCDC149, HS1BP3, TNFSF13, MAP2K5, CLIP3, GPNMB, PNPLA2, FAM167B, CTF1, SREBF1, FBRS, THEM5, QSOX1,
MAN2B1, PPP2R5B, FBLN5, RNPEPL1, LRRN4CL, NKX6-1, PCDHGA12, HGSNAT, SLC9A1, NHERF2, A4GALT, ABHD4, EHD2, EVI5L, ZFTRAF1, MARCHF8, ZNF575, TBC1D9B, OSBPL5, GAS6, IQSEC2, SLC1A7, ADAM33, ABR, HPS1,
ITIH5, GRN, ADM, ZFP36L2, CRTC2, CNPPD1, LDLRAP1, ZHX2, HDAC7, SCAF1, NFIC, CTIF, RP5-1024G6.9, MGRN1, NAGPA, ACBD4, TMEM80, SGSH, CST3, BBS1, GPER1, GPR137, GRINA, PGM5P4, PALM,
ZBTB7B, RAB11FIP3, SRPRA, WFS1, ELANE, FGFR1, IGFBP4, ZMIZ2, SUFU, LZTS2, NCOR2, PLCD3, MFSD6, PLPP1, SH3RF3, CBLN3, IKBKG, MCOLN1, HSD17B1P1, MDGA1, ADGRD1, CDIPT, ADAMTS8, EEIG1, ORMDL3,
PLPP3, ZSWIM9, TMEM204, ACKR3, KRT8P26, DNPEP, VSIR, MAPK7, MNT, MED15, RP11-958N24.1, TNFRSF1A, BRI3, GOLGA6L5P, SNX9, GSTM5, ITM2B, OSR2, CD81, IDUA, KDSR, SLC39A13, MAST3, GHDC, AC234582.1,
FMOD, AP2A1, SLC25A28, NR2F2, DNAJB2, CDC42EP4, PRSS12, EPHB6, NR1D1, NAPA, PIP4P1, SHARPIN, RIPOR1, CYGB, TMEM250, CLIC6, PDE4A, CES1, AEBP1, TTC7A, HECTD3, RARG, NACC2, MAN2B2, CTSK
